Organism: Homo sapiens
Source: miEAA, NPInter mature

microRNAs (153):
hsa-miR-106a-3p, hsa-miR-106b-3p, hsa-miR-10a-3p, hsa-miR-10b-3p, hsa-miR-1228-3p, hsa-miR-1229-3p, hsa-miR-124-3p, hsa-miR-1264, hsa-miR-1272, hsa-miR-1279, hsa-miR-1283, hsa-miR-1285-3p, hsa-miR-1297, hsa-miR-1305, hsa-miR-130a-3p, hsa-miR-130b-3p, hsa-miR-132-3p, hsa-miR-139-3p, hsa-miR-143-3p, hsa-miR-146a-3p, hsa-miR-146b-3p, hsa-miR-154-3p, hsa-miR-15a-3p, hsa-miR-15b-3p, hsa-miR-16-1-3p,
hsa-miR-16-2-3p, hsa-miR-17-3p, hsa-miR-186-3p, hsa-miR-188-3p, hsa-miR-18a-3p, hsa-miR-18b-3p, hsa-miR-195-3p, hsa-miR-200a-3p, hsa-miR-200b-3p, hsa-miR-205-3p, hsa-miR-2053, hsa-miR-20a-3p, hsa-miR-20b-3p, hsa-miR-21-3p, hsa-miR-2115-3p, hsa-miR-2117, hsa-miR-22-3p, hsa-miR-221-3p, hsa-miR-222-3p, hsa-miR-26a-2-3p, hsa-miR-26b-3p, hsa-miR-27b-3p, hsa-miR-301a-3p, hsa-miR-301b-3p, hsa-miR-302a-3p,
hsa-miR-302b-3p, hsa-miR-302c-3p, hsa-miR-302d-3p, hsa-miR-302e, hsa-miR-3074-3p, hsa-miR-31-3p, hsa-miR-3121-3p, hsa-miR-3133, hsa-miR-3143, hsa-miR-3151-5p, hsa-miR-3161, hsa-miR-3190-5p, hsa-miR-3192-5p, hsa-miR-329-3p, hsa-miR-338-3p, hsa-miR-33a-3p, hsa-miR-340-3p, hsa-miR-362-3p, hsa-miR-372-3p, hsa-miR-373-3p, hsa-miR-409-3p, hsa-miR-424-3p, hsa-miR-4260, hsa-miR-4263, hsa-miR-4274,
hsa-miR-4277, hsa-miR-4279, hsa-miR-4287, hsa-miR-4295, hsa-miR-4302, hsa-miR-4307, hsa-miR-4314, hsa-miR-4327, hsa-miR-448, hsa-miR-452-3p, hsa-miR-454-3p, hsa-miR-455-3p, hsa-miR-466, hsa-miR-4735-3p, hsa-miR-485-3p, hsa-miR-486-3p, hsa-miR-487a-3p, hsa-miR-493-3p, hsa-miR-497-3p, hsa-miR-503-5p, hsa-miR-506-3p, hsa-miR-513a-3p, hsa-miR-516a-3p, hsa-miR-516b-3p, hsa-miR-519a-3p,
hsa-miR-519b-3p, hsa-miR-519c-3p, hsa-miR-519d-3p, hsa-miR-520a-3p, hsa-miR-520b-3p, hsa-miR-520c-3p, hsa-miR-520d-3p, hsa-miR-520e-3p, hsa-miR-520f-3p, hsa-miR-524-3p, hsa-miR-526b-3p, hsa-miR-543, hsa-miR-548a-5p, hsa-miR-548b-3p, hsa-miR-548c-3p, hsa-miR-548d-3p, hsa-miR-548h-5p, hsa-miR-548i, hsa-miR-548j-5p, hsa-miR-548k, hsa-miR-548l, hsa-miR-548t-5p, hsa-miR-548v, hsa-miR-548w, hsa-miR-550a-3p,
hsa-miR-559, hsa-miR-570-3p, hsa-miR-576-3p, hsa-miR-579-3p, hsa-miR-586, hsa-miR-587, hsa-miR-589-3p, hsa-miR-590-3p, hsa-miR-595, hsa-miR-612, hsa-miR-616-3p, hsa-miR-633, hsa-miR-637, hsa-miR-641, hsa-miR-642a-5p, hsa-miR-646, hsa-miR-653-5p, hsa-miR-664a-3p, hsa-miR-6838-5p, hsa-miR-7-2-3p, hsa-miR-7153-5p, hsa-miR-758-3p, hsa-miR-764, hsa-miR-877-3p, hsa-miR-888-3p,
hsa-miR-9-3p, hsa-miR-93-3p, hsa-miR-943

microRNA set: ZNF367
